Organism: Homo sapiens
Source: MSigDB 2026.2.Hs, Human Phenotype Ontology

Members (6):
- CACHD1 (cache domain containing 1)
- MAN1B1 (mannosidase alpha class 1B member 1)
- NRAS (NRAS proto-oncogene, GTPase)
- PIGB (phosphatidylinositol glycan anchor biosynthesis class B)
- PPP2R5C (protein phosphatase 2 regulatory subunit B'gamma)
- SPEN (spen family transcriptional repressor)

Set: HP_LONG_EYEBROWS
Long eyebrows. Increased length of the hairs of the eyebrows. [https://orcid.org/0000-0002-0736-9199]
Exact source: HP:0004523
